# cardiogenic plate morphogenesis

Organism: Sus scrofa
Source: Gene Ontology annotations
Aspect: biological process
Evidence codes: IEA electronic annotation

The process in which the anatomical structures of the cardiogenic plate are generated and organized. The cardiogenic plate is the first recognizable structure derived from the heart field.

Genes annotated directly (1):
- SOX17 (SRY-box transcription factor 17): involved in, IEA

Identifier: GO:0003142
Synonyms: cardiac crescent morphogenesis
Parent terms: is a anatomical structure morphogenesis; part of heart morphogenesis
